# resistance to chemicals: decreased (sodium chloride)

Organism: Nakaseomyces glabratus CBS 138
Source: Candida Genome Database phenotype annotations

Genes whose perturbation gives this phenotype (2):
- ANP1 (Anp1p): null, haploid, classical genetics PMID:23720756
- MNN11 (alpha-1,6-mannosyltransferase): null, haploid, classical genetics PMID:23720756

Parent terms: is a resistance to chemicals: decreased
